Synthesis Of (16-20)-Hydroxyeicosatetraenoic Acids (HETE) R-HSA-2142816
Homo sapiens, Enrichr library Reactome 2022

Set type: genes taking part in a curated pathway
Resource: https://reactome.org/download-data

Genes (9):
- CYP1A1 (cytochrome P450 family 1 subfamily A member 1)
- CYP2C19 (cytochrome P450 family 2 subfamily C member 19)
- CYP4A11 (cytochrome P450 family 4 subfamily A member 11)
- CYP1B1 (cytochrome P450 family 1 subfamily B member 1)
- CYP4F2 (cytochrome P450 family 4 subfamily F member 2)
- CYP1A2 (cytochrome P450 family 1 subfamily A member 2)
- CYP2U1 (cytochrome P450 family 2 subfamily U member 1)
- CYP2C9 (cytochrome P450 family 2 subfamily C member 9)
- CYP2C8 (cytochrome P450 family 2 subfamily C member 8)
